Organism: Homo sapiens
Source: Enrichr library BioPlex 2017
Set type: proteins that physically interact with the named protein or belong to its complex
Resource: http://bioplex.hms.harvard.edu/

Genes (11):
- EIF2AK3 (eukaryotic translation initiation factor 2 alpha kinase 3)
- NPTXR (neuronal pentraxin receptor)
- ATP6V0A2 (ATPase H+ transporting V0 subunit a2)
- SCARB1 (scavenger receptor class B member 1)
- SCARF2 (scavenger receptor class F member 2)
- CBX6 (chromobox 6)
- PHC2 (polyhomeotic homolog 2)
- CBX8 (chromobox 8)
- BMI1 (BMI1 proto-oncogene, polycomb ring finger)
- MPZL1 (myelin protein zero like 1)
- MFAP3 (microfibril associated protein 3)

Gene list: SFTPC
